# cerebrovascular disease

Organism: Homo sapiens
Source: Harmonizome dataset GAD Gene-Disease Associations
Set type: disease
Association: gene-disease associations curated from genetic association studies
Measurement: genetic association by data aggregation from genome-wide association and other genetic association studies

An artery disease that is characterized by dysfunction of the blood vessels supplying the brain. (Human Disease Ontology, DOID_6713)

Genes (11):
NPPA SERPINA3 APOE PON1 FABP2 CYBA C4B SELPLG KRIT1 GP1BA MTHFR
